Organism: Drosophila melanogaster
Source: Alliance of Genome Resources curated wild-type expression

Genes expressed here (1):
- Dsk: (adult stage, in situ reporter) PMID:33116314

Further genes annotated to more specific terms (1):
- fru (fruitless)

Structure: Drosulfakinin neuron
Any neuron that expresses the neuropeptide Drosulfakinin (Dsk). Only the Dsk neurons of the pars intercerebralis (a subset of the insulin-producing cells) are thought to be neurosecretory (Soderberg et al., 2012).
Identifier: FBbt:00048998
Synonyms: DPC; DSK; dsk neuron; DSK-producing cell; Dsk-producing neuron
Parent terms: is a neuron
Child terms with annotated genes: adult Drosulfakinin neuron (2); larval Drosulfakinin neuron (1)
